# pulmonary emphysema

Organism: Danio rerio
Source: Alliance of Genome Resources disease annotations
Evidence codes: IEA electronic annotation

A chronic obstructive pulmonary disease that is characterized by permanent enlargement of air spaces distal to the terminal bronchioles and the destruction of the alveolar walls.

Associated genes (61):
- bloc1s6 (biogenesis of lysosomal organelles complex 1 subunit 6): implicated via orthology, IEA based on Bloc1s6 (Mmu)
- ccl38.1 (chemokine (C-C motif) ligand 38, duplicate 1): marker via orthology, IEA based on CCL2 (Hsa)
- ccl38.6 (chemokine (C-C motif) ligand 38, duplicate 6): marker via orthology, IEA based on CCL11 (Hsa), CCL2 (Hsa)
- ccr11.1 (chemokine (C-C motif) receptor 11.1): marker via orthology, IEA based on CCR5 (Hsa)
- ccr2 (C-C motif chemokine receptor 2): marker via orthology, IEA based on CCR5 (Hsa)
- clptm1l (CLPTM1 like): implicated via orthology, IEA based on CLPTM1L (Hsa)
- csf3a (colony stimulating factor 3 (granulocyte) a): implicated via orthology, IEA based on CSF3 (Hsa)
- csf3b (colony stimulating factor 3 (granulocyte) b): implicated via orthology, IEA based on CSF3 (Hsa)
- cst3 (cystatin C (amyloid angiopathy and cerebral hemorrhage)): marker via orthology, IEA based on CST3 (Hsa)
- ctss1 (cathepsin S, ortholog 1): marker via orthology, IEA based on CTSS (Hsa)
- ctss2.1 (cathepsin S, ortholog2, tandem duplicate 1): marker via orthology, IEA based on CTSS (Hsa)
- ctss2.2 (cathepsin S, ortholog 2, tandem duplicate 2): marker via orthology, IEA based on CTSS (Hsa)
- ctssl (cathepsin S, like): marker via orthology, IEA based on CTSS (Hsa)
- cxcr3.1 (C-X-C motif chemokine receptor 3, tandem duplicate 1): marker via orthology, IEA based on CXCR3 (Hsa)
- cxcr3.2 (C-X-C motif chemokine receptor 3, tandem duplicate 2): marker via orthology, IEA based on CXCR3 (Hsa)
- cxcr3.3 (chemokine (C-X-C motif) receptor 3, tandem duplicate 3): marker via orthology, IEA based on CXCR3 (Hsa)
- ednraa (endothelin receptor type Aa): implicated via orthology, IEA based on Ednra (Rno)
- ednrab (endothelin receptor type Ab): implicated via orthology, IEA based on Ednra (Rno)
- egr1 (early growth response 1): marker via orthology, IEA based on EGR1 (Hsa)
- ephx1 (epoxide hydrolase 1, microsomal (xenobiotic)): implicated via orthology, IEA based on EPHX1 (Hsa)
- ephx5 (epoxide hydrolase 5): implicated via orthology, IEA based on EPHX1 (Hsa)
- fstl1a (follistatin like 1a): implicated via orthology, IEA based on Fstl1 (Mmu)
- fstl1b (follistatin like 1b): implicated via orthology, IEA based on Fstl1 (Mmu)
- fut8a (fucosyltransferase 8a (alpha (1,6) fucosyltransferase)): implicated via orthology, IEA based on Fut8 (Mmu)
- fut8b (fucosyltransferase 8b (alpha (1,6) fucosyltransferase)): implicated via orthology, IEA based on Fut8 (Mmu)
- gclc (glutamate-cysteine ligase, catalytic subunit): implicated via orthology, IEA based on Gclc (Rno)
- gstm.1 (glutathione S-transferase mu, tandem duplicate 1): implicated via orthology, IEA based on GSTM1 (Hsa) | marker via orthology, IEA based on GSTM3 (Hsa)
- gstm.2 (glutathione S-transferase mu tandem duplicate 2): implicated via orthology, IEA based on GSTM1 (Hsa) | marker via orthology, IEA based on GSTM3 (Hsa)
- gstp1.1 (glutathione S-transferase pi 1.1): implicated via orthology, IEA based on GSTP1 (Hsa)
- gstp1.2 (glutathione S-transferase pi 1.2): implicated via orthology, IEA based on GSTP1 (Hsa)
- hmox1a (heme oxygenase 1a): implicated via orthology, IEA based on HMOX1 (Hsa)
- hmox1b (heme oxygenase 1b): implicated via orthology, IEA based on HMOX1 (Hsa)
- ins (preproinsulin): implicated via orthology, IEA based on INS (Hsa)
- insb (preproinsulin b): implicated via orthology, IEA based on INS (Hsa)
- itgb6 (integrin subunit beta 6): implicated via orthology, IEA based on Itgb6 (Mmu)
- jun (Jun proto-oncogene, AP-1 transcription factor subunit): implicated via orthology, IEA based on Jun (Mmu)
- keap1a (kelch like ECH associated protein 1a): marker via orthology, IEA based on KEAP1 (Hsa)
- keap1b (kelch like ECH associated protein 1b): marker via orthology, IEA based on KEAP1 (Hsa)
- kl (klotho): implicated via orthology, IEA based on Kl (Mmu)
- mmp2 (matrix metallopeptidase 2): marker via orthology, IEA based on Mmp2 (Rno)
- mmp9 (matrix metallopeptidase 9): marker via orthology, IEA based on MMP9 (Hsa), Mmp9 (Rno) | implicated via orthology, IEA based on MMP9 (Hsa)
- mus81 (MUS81 structure-specific endonuclease subunit): implicated via orthology, IEA based on Mus81 (Mmu)
- nfe2l2a (nfe2 like bZIP transcription factor 2a): marker via orthology, IEA based on NFE2L2 (Hsa)
- nfe2l2b (nfe2 like bZIP transcription factor 2b): marker via orthology, IEA based on NFE2L2 (Hsa)
- nfkbiab (nuclear factor of kappa light polypeptide gene enhancer in B-cells inhibitor, alpha b): implicated via orthology, IEA based on Nfkbia (Rno)
- nos2a (nitric oxide synthase 2a, inducible): marker via orthology, IEA based on Nos2 (Rno)
- nos2b (nitric oxide synthase 2b, inducible): marker via orthology, IEA based on Nos2 (Rno)
- nqo1 (NAD(P)H dehydrogenase, quinone 1): marker via orthology, IEA based on NQO1 (Hsa)
- plagl2 (pleiomorphic adenoma gene-like 2): implicated via orthology, IEA based on PLAGL2 (Hsa)
- ptgs2a (prostaglandin-endoperoxide synthase 2a): implicated via orthology, IEA based on Ptgs2 (Rno)
- ptgs2b (prostaglandin-endoperoxide synthase 2b): implicated via orthology, IEA based on Ptgs2 (Rno)
- ptmaa (prothymosin alpha a): implicated via orthology, IEA based on Ptma (Mmu)
- ptmab (prothymosin alpha b): implicated via orthology, IEA based on Ptma (Mmu)
- serpina1 (serpin peptidase inhibitor, clade A (alpha-1 antiproteinase, antitrypsin), member 1): implicated via orthology, IEA based on SERPINA1 (Hsa)
- serpina1l (serine (or cysteine) proteinase inhibitor, clade A (alpha-1 antiproteinase, antitrypsin), member 1, like): implicated via orthology, IEA based on SERPINA1 (Hsa)
- smo (smoothened, frizzled class receptor): implicated via orthology, IEA based on Smo (Mmu)
- smpd3 (sphingomyelin phosphodiesterase 3): marker via orthology, IEA based on SMPD3 (Hsa)
- tgfb1a (transforming growth factor, beta 1a): implicated via orthology, IEA based on TGFB1 (Hsa)
- tgfb1b (transforming growth factor, beta 1b): implicated via orthology, IEA based on TGFB1 (Hsa)
- tlr4ba (toll-like receptor 4b, duplicate a): implicated via orthology, IEA based on Tlr4 (Mmu)
- zgc:113828 (zgc:113828): implicated via orthology, IEA based on SERPINA1 (Hsa)

Identifier: DOID:9675
Synonyms: Centriacinar Emphysema; centriacinar emphysemas; Centrilobular Emphysema; centrilobular emphysemas; Focal Emphysema; focal emphysemas
Parent terms: is a chronic obstructive pulmonary disease; is a Emphysema
